Organism: Mus musculus
Source: MSigDB 2026.2.Mm, Mammalian Phenotype Ontology

Members (80):
Sqstm1, Hcst, Ctsk, Il20ra, Cd47, Tyrobp, Vdr, Mir188, Ptpre, Ibsp, Phex, Nfe2, Tnfsf11, Sbno2, Bmp3, Lrp4, Siglec15, Cebpb, Mir185, Nos1, Lgals3, Sfrp4, Tm4sf19, Mir338, Clcn7,
Naa10, Zfp467, Selenow, Gata1, Ccr2, Ncor2, Thra, Csf1, Esrra, Lepr, Apoe, Sost, Npffr2, Socs2, Gulp1, Spon1, Tmem64, Rin3, Ptpn2, Jdp2, Gpr55, Nbr1, Galnt3, Plcg2, Fos,
Gja1, Fgfr3, Pcdh7, Lrrk1, Snx10, Cnmd, Cry2, Adrb2, Tnfrsf11a, Gt(ROSA)26Sor, Hivep3, Cd68, Camk4, Xylt1, Htra1, Nos2, Adipoq, Sostdc1, Sh3bp2, Ager, F2r, Per2, Plekhm1, Pyy, Gsk3b,
Stat1, Mepe, Agtr2, Idua, Pmepa1

Gene set: MP_INCREASED_BONE_VOLUME
increased amount of space occupied by bone tissue in the skeleton
Exact source: MP:0010875
